Set: SLC25A30
Species: Homo sapiens
Database: Enrichr library BioPlex 2017
Set type: proteins that physically interact with the named protein or belong to its complex
Resource: http://bioplex.hms.harvard.edu/

Genes (10):
- SLC22A16 (solute carrier family 22 member 16)
- NAXD (NAD(P)HX dehydratase)
- SDF4 (stromal cell derived factor 4)
- BTN2A1 (butyrophilin subfamily 2 member A1)
- CD79A (CD79a molecule)
- SLC37A3 (solute carrier family 37 member 3)
- CD79B (CD79b molecule)
- TOR1AIP2 (torsin 1A interacting protein 2)
- LRP1 (LDL receptor related protein 1)
- DNAJB11 (DnaJ heat shock protein family (Hsp40) member B11)
